Organism: Homo sapiens
Source: ChEA3 tissue library, pancreas
Content: genes co-expressed with the factor in samples of this tissue

Co-expressed genes (300):
C16orf95, EBPL, BMS1P15, RP11-435I10.4, EIF5AL1, POLR3K, PXMP2, NUDT17, PTMAP5, RP11-624L12.1, RP11-36C20.1, C1orf53, RP4-612B15.2, COX5A, RPL12P8, RP11-405L18.4, TRMT112, HIKESHI, RPL13AP3, CIAO2B, BOLA2, RPL23AP8, EXOSC1, RPS3AP47, TRAPPC2L,
ZNF593, B3GNT4, RP11-389O22.5, MESP1, RPL17P43, RP11-48B14.1, AP002381.2, RP11-745A24.2, RP11-244J10.1, RPL17P41, UQCC4, RP11-25H11.1, RPL17P50, POP5, CHURC1-FNTB, GTF2A2, MISFA, C1QTNF9B, RP11-983G14.3, EMC6, PSTK, RPL23AP58, RPL5P12, SNRNP25, NBEAP3,
PIPSL, MRPL52, NDUFAB1, FAM24B, RPS3AP12, FBXO43, RP11-592N21.1, NME2P1, APRT, RP11-791G16.2, RPL21P132, ZNRD2, RP11-16L9.1, GCSH, RP11-14C10.2, TXNDC17, COA4, TAF12, RABIF, MRPS11, RP3-476K8.4, RPL5P8, RP5-1106E3.1, RP11-85G20.1, CINP,
GAPDHP72, ITGAE, RP11-382N13.1, MRPL46, RPL9P3, MGMT, CMC2, RP11-353H3.1, RPL12P35, RPL17P26, PFDN2, RPS2P35, RPS10P14, RPL7P47, AC017079.4, RP11-215A21.2, NDUFB10, UQCC6, DUT, RP11-92K2.2, AC007906.1, RP11-26H16.1, GPN3, CTC-425K20.1, RPS13P2,
RP11-570G20.1, SLC25A21, CHCHD1, CTD-2086L14.1, CFAP68, AC006386.1, AC012005.1, FAUP1, CFAP300, TIMM8B, H2AC25, RPL26P37, RPL13P2, RP3-445O10.1, RP11-6K23.1, TMEM223, RP11-203F10.6, RPL15P18, NR1I3, RP5-1118D24.2, ATOH7, AP000797.1, RP11-465N4.2, ATP5MG, RP11-383G10.3,
MRPS21, FCRLB, RP11-81A22.5, MRPS15, UQCC3, RPS26P28, NDUFC2, TOMM20L, RPL13P6, UROS, RPL21P116, MRPL21, RPL17P44, TMEM256, VPS72, RPL23AP65, GATC, RP5-827C21.1, PTPMT1, AKR7A2, NRL, WASHC2EP, RPL7AP8, RPS19P3, RPL21P112,
RP11-448G4.2, RP11-113C12.2, PRR13P5, SLC5A2, RPL23AP16, AC009245.3, APIP, RP11-122G18.7, RP11-290O12.1, MRPL43, NOTO, NDUFS5P2, RP11-242C24.2, RP11-360O19.5, EIF4A1P9, RP11-165H4.2, GLRX2, RP11-266L9.4, C10orf143, RPL17P49, HMGN2P17, RP11-140L24.3, RPL21P50, RPL5P5, TRAPPC4,
NUDT8, CTD-2090I13.3, RP11-452G18.2, RPL17P45, ACYP1, RPL36AP21, RPL7P44, RPL12P27, FSD2, AC104634.3, RPUSD2, RPL5P22, CTD-2574D22.6, AKIP1, SIVA1, RP11-254G11.1, C1orf50, TSFM, EEF1AKMT1, RP4-612B18.1, RPL5P10, RPL12P26, SNRPF, HMGB1P13, DUSP12,
ST20, NTHL1, MRPL55, PSMD9, RPL23AP15, RPL13, HSPE1P1, RPL34P1, CTD-2312P21.1, NAA38, RP11-20O24.4, RP13-824C8.2, MRPL17, RP11-159H3.1, SNAPC5, RP11-591L14.1, FDX1, FTH1P10, RPL21P7, RPS2P24, RP11-359H3.1, RPL21P11, RP11-849H4.2, MRPL48, EXOSC8,
HSPE1P8, MRPS16, COA8, RPL5P6, RP11-325E5.4, C11orf98, USP9YP3, RP11-1348G14.1, C15orf61, RPL10P14, NOC2LP1, RPL21P39, RPS7P10, ATP5MC1P7, UTP11, EMC9, RPL12P33, ISCA2, THAP3, C1orf52, TMEM218, RPL5P27, RPL21P5, COX4I1P1, VDAC1P4,
RP11-468E2.2, RP11-45P15.2, AQP11, CTD-3035D6.1, RPL15P2, RPL27AP, BORCS5, EMC8, POLR2L, RPS7P3, GEMIN2, RPS4XP4, TSLIG1, RPL18AP8, FIMP1, RP11-120J4.1, RPL5P28, RP11-553N16.1, RPL35P1, RPP30, RP1-140K8.2, NACAP7, PAM16, FLYWCH2, AC025750.5,
NOP10, NDUFS8, SCNM1, RP11-364L4.1, DNAJC17, RP11-778D9.4, EXD1, RPL27A, RP11-114H7.1, CTD-2311A18.1, RP11-466F5.3, AC111155.1, RPS15AP40, SNX22, RP11-627K11.1, RPL5P15, RPS3P6, RP11-7F17.1, RP11-310N16.1, RPS10P27, RPL34P23, RPS27P23, CTD-2182N23.1, CTD-2184D3.1, RPL5P3

Transcription factor: ZNF771 (zinc finger protein 771)
